Bilateria
Gallus gallus, miEAA, MirGeneDB node family precursor

microRNAs (68):
gga-let-7a-1 gga-let-7a-2 gga-let-7a-3 gga-let-7b gga-let-7c gga-let-7d gga-let-7f gga-let-7g gga-let-7i gga-let-7j gga-let-7k gga-mir-124a gga-mir-124a-2 gga-mir-124b gga-mir-133a-1 gga-mir-133a-2 gga-mir-133b gga-mir-133c gga-mir-137 gga-mir-153 gga-mir-182 gga-mir-183 gga-mir-184 gga-mir-190a gga-mir-190b
gga-mir-193a gga-mir-193b gga-mir-1a-1 gga-mir-1a-2 gga-mir-1b gga-mir-200a gga-mir-200b gga-mir-206 gga-mir-210a gga-mir-216a gga-mir-216b gga-mir-219a gga-mir-22 gga-mir-29a gga-mir-29b-1 gga-mir-29b-2 gga-mir-29c gga-mir-31 gga-mir-33-1 gga-mir-33-2 gga-mir-34a gga-mir-34b gga-mir-34c gga-mir-363 gga-mir-365-1
gga-mir-365-2 gga-mir-367 gga-mir-375 gga-mir-429 gga-mir-449a gga-mir-449b gga-mir-449c gga-mir-7-1 gga-mir-7-2 gga-mir-7-3 gga-mir-7b gga-mir-9-1 gga-mir-9-2 gga-mir-9-3 gga-mir-9-4 gga-mir-92-1 gga-mir-92-2 gga-mir-96
